AZD-7762
Homo sapiens, Probes & Drugs

Targets (71):
- AAK1 (AP2 associated kinase 1): biochemical pActivity 7.29
- ABL1 (ABL proto-oncogene 1, non-receptor tyrosine kinase): biochemical pActivity 6.21
- ABL2 (ABL proto-oncogene 2, non-receptor tyrosine kinase): biochemical pActivity 6.05
- ACVR2B (activin A receptor type 2B): biochemical pActivity 6.6
- AURKB (aurora kinase B): biochemical pActivity 6.15
- BCR (BCR activator of RhoGEF and GTPase): biochemical pActivity 7.07
- BMP2K (BMP2 inducible kinase): biochemical pActivity 6.74
- BTK (Bruton tyrosine kinase): biochemical pActivity 5.51
- CDK3 (cyclin dependent kinase 3): biochemical pActivity 6.86
- CHEK1 (checkpoint kinase 1): inhibitor; biochemical pActivity 8.3; cellular pActivity 8.15; drug target
- CHEK2 (checkpoint kinase 2): inhibitor; biochemical pActivity 8.0
- CSK (C-terminal Src kinase): biochemical pActivity 6.5
- CSNK2A2 (casein kinase 2 alpha 2): biochemical pActivity 5.5
- DYRK1A (dual specificity tyrosine phosphorylation regulated kinase 1A): biochemical pActivity 5.78
- EGFR (epidermal growth factor receptor): biochemical pActivity 6.09
- FER (FER tyrosine kinase): biochemical pActivity 7.07
- FES (FES proto-oncogene, tyrosine kinase): biochemical pActivity 6.5
- FRK (fyn related Src family tyrosine kinase): biochemical pActivity 5.92
- FYN (FYN proto-oncogene, Src family tyrosine kinase): biochemical pActivity 6.55
- GAK (cyclin G associated kinase): biochemical pActivity 6.7
- HCK (HCK proto-oncogene, Src family tyrosine kinase): biochemical pActivity 6.99
- IRAK4 (interleukin 1 receptor associated kinase 4): biochemical pActivity 6.52
- JAK2 (Janus kinase 2): biochemical pActivity 5.43
- KCNH2 (potassium voltage-gated channel subfamily H member 2): biochemical pActivity 4.82; cellular pActivity 4.82
- LCK (LCK proto-oncogene, Src family tyrosine kinase): biochemical pActivity 5.89
- LYN (LYN proto-oncogene, Src family tyrosine kinase): biochemical pActivity 6.32
- MAP2K1 (mitogen-activated protein kinase kinase 1): biochemical pActivity 5.69
- MAP2K2 (mitogen-activated protein kinase kinase 2): biochemical pActivity 5.92
- MAP2K5 (mitogen-activated protein kinase kinase 5): biochemical pActivity 6.83
- MAP3K11 (mitogen-activated protein kinase kinase kinase 11): biochemical pActivity 7.09
- MAP4K1 (mitogen-activated protein kinase kinase kinase kinase 1): biochemical pActivity 7.08
- MAP4K2 (mitogen-activated protein kinase kinase kinase kinase 2): biochemical pActivity 7.3
- MAP4K3 (mitogen-activated protein kinase kinase kinase kinase 3): biochemical pActivity 6.44
- MAP4K4 (mitogen-activated protein kinase kinase kinase kinase 4): biochemical pActivity 7.46
- MAP4K5 (mitogen-activated protein kinase kinase kinase kinase 5): biochemical pActivity 6.71
- MARK2 (microtubule affinity regulating kinase 2): biochemical pActivity 6.36
- MARK3 (microtubule affinity regulating kinase 3): biochemical pActivity 6.49
- MARK4 (microtubule affinity regulating kinase 4): biochemical pActivity 6.32
- MELK (maternal embryonic leucine zipper kinase): biochemical pActivity 5.34
- MYLK3 (myosin light chain kinase 3): biochemical pActivity 5.44
- PAK4 (p21 (RAC1) activated kinase 4): biochemical pActivity 6.78
- PDGFRB (platelet derived growth factor receptor beta): biochemical pActivity 6.26
- PKN1 (protein kinase N1): biochemical pActivity 5.67
- PKN2 (protein kinase N2): biochemical pActivity 5.51
- PLK4 (polo like kinase 4): biochemical pActivity 6.14
- PRKAA1 (protein kinase AMP-activated catalytic subunit alpha 1): biochemical pActivity 6.12
- PRKAG1 (protein kinase AMP-activated non-catalytic subunit gamma 1): biochemical pActivity 6.23
- PRKAG2 (protein kinase AMP-activated non-catalytic subunit gamma 2): biochemical pActivity 6.05
- PRKCD (protein kinase C delta): biochemical pActivity 6.03
- PRKD2 (protein kinase D2): biochemical pActivity 5.93
- PRKD3 (protein kinase D3): biochemical pActivity 5.67
- PTK2 (protein tyrosine kinase 2): biochemical pActivity 6.02
- PTK2B (protein tyrosine kinase 2 beta): biochemical pActivity 6.22
- PTK6 (protein tyrosine kinase 6): biochemical pActivity 5.86
- RET (ret proto-oncogene): biochemical pActivity 7.64
- RPS6KA4 (ribosomal protein S6 kinase A4): biochemical pActivity 6.06
- RPS6KA6 (ribosomal protein S6 kinase A6): biochemical pActivity 5.82
- SIK2 (salt inducible kinase 2): biochemical pActivity 8.15
- SIK3 (SIK family kinase 3): biochemical pActivity 7.37
- SLK (STE20 like kinase): biochemical pActivity 5.96
- SRC (SRC proto-oncogene, non-receptor tyrosine kinase): biochemical pActivity 6.96
- STK10 (serine/threonine kinase 10): biochemical pActivity 6.44
- STK3 (serine/threonine kinase 3): biochemical pActivity 7.07
- STK4 (serine/threonine kinase 4): biochemical pActivity 7.25
- SYK (spleen associated tyrosine kinase): biochemical pActivity 5.83
- TEC (tec protein tyrosine kinase): biochemical pActivity 5.58
- TNIK (TRAF2 and NCK interacting kinase): biochemical pActivity 7.03
- TNK2 (tyrosine kinase non receptor 2): biochemical pActivity 5.96
- ULK1 (unc-51 like autophagy activating kinase 1): biochemical pActivity 6.94
- ULK3 (unc-51 like kinase 3): biochemical pActivity 5.75
- YES1 (YES proto-oncogene 1, Src family tyrosine kinase): biochemical pActivity 6.36
